Organism: Mus musculus
Source: miEAA, GO Annotations indirect mature

microRNAs (121):
- mmu-let-7b-5p
- mmu-miR-106a-5p
- mmu-miR-10a-5p
- mmu-miR-10b-5p
- mmu-miR-1195
- mmu-miR-124-3p
- mmu-miR-124-5p
- mmu-miR-129-1-3p
- mmu-miR-129-2-3p
- mmu-miR-139-5p
- mmu-miR-144-3p
- mmu-miR-148a-3p
- mmu-miR-149-5p
- mmu-miR-150-5p
- mmu-miR-152-3p
- mmu-miR-17-5p
- mmu-miR-181a-5p
- mmu-miR-1896
- mmu-miR-18a-5p
- mmu-miR-1912-3p
- mmu-miR-1934-5p
- mmu-miR-1950
- mmu-miR-199a-5p
- mmu-miR-19a-3p
- mmu-miR-19b-3p
- mmu-miR-1a-3p
- mmu-miR-205-5p
- mmu-miR-206-3p
- mmu-miR-20a-5p
- mmu-miR-2139
- mmu-miR-214-3p
- mmu-miR-216a-5p
- mmu-miR-217-5p
- mmu-miR-21a-5p
- mmu-miR-222-3p
- mmu-miR-223-3p
- mmu-miR-23a-5p
- mmu-miR-23b-3p
- mmu-miR-26a-5p
- mmu-miR-26b-5p
- mmu-miR-27a-3p
- mmu-miR-27b-3p
- mmu-miR-290a-5p
- mmu-miR-292a-5p
- mmu-miR-297a-5p
- mmu-miR-297b-5p
- mmu-miR-297c-5p
- mmu-miR-301a-3p
- mmu-miR-301b-3p
- mmu-miR-3064-5p
- mmu-miR-3074-5p
- mmu-miR-3081-3p
- mmu-miR-3082-5p
- mmu-miR-3085-3p
- mmu-miR-3089-5p
- mmu-miR-30e-5p
- mmu-miR-3108-5p
- mmu-miR-324-3p
- mmu-miR-329-3p
- mmu-miR-335-3p
- mmu-miR-337-3p
- mmu-miR-339-5p
- mmu-miR-340-5p
- mmu-miR-344d-3p
- mmu-miR-344e-3p
- mmu-miR-3473a
- mmu-miR-34a-5p
- mmu-miR-34b-5p
- mmu-miR-3572-3p
- mmu-miR-362-3p
- mmu-miR-362-5p
- mmu-miR-365-3p
- mmu-miR-369-3p
- mmu-miR-370-3p
- mmu-miR-374b-5p
- mmu-miR-374c-5p
- mmu-miR-3964
- mmu-miR-410-3p
- mmu-miR-425-5p
- mmu-miR-466d-5p
- mmu-miR-466f
- mmu-miR-466f-3p
- mmu-miR-466f-5p
- mmu-miR-466h-5p
- mmu-miR-466i-3p
- mmu-miR-466i-5p
- mmu-miR-466j
- mmu-miR-466k
- mmu-miR-466l-5p
- mmu-miR-466m-3p
- mmu-miR-466m-5p
- mmu-miR-466n-5p
- mmu-miR-466o-3p
- mmu-miR-466q
- mmu-miR-467e-5p
- mmu-miR-467h
- mmu-miR-486a-5p
- mmu-miR-494-3p
- mmu-miR-499-5p
- mmu-miR-5101
- mmu-miR-511-3p
- mmu-miR-5135
- mmu-miR-541-5p
- mmu-miR-568
- mmu-miR-665-3p
- mmu-miR-669b-5p
- mmu-miR-669m-5p
- mmu-miR-672-5p
- mmu-miR-673-5p
- mmu-miR-677-5p
- mmu-miR-681
- mmu-miR-686
- mmu-miR-687
- mmu-miR-694
- mmu-miR-696
- mmu-miR-706
- mmu-miR-7b-5p
- mmu-miR-872-5p
- mmu-miR-874-3p
- mmu-miR-9-5p
- mmu-miR-93-5p

microRNA set: protein tyrosine kinase binding (GO:1990782)
